SALICYLURIC ACID
Homo sapiens, Probes & Drugs

Targets (5):
- CYP1A2 (cytochrome P450 family 1 subfamily A member 2): biochemical pActivity 5.3
- HPGD (15-hydroxyprostaglandin dehydrogenase): biochemical pActivity 5.45
- HSD17B10 (hydroxysteroid 17-beta dehydrogenase 10): biochemical pActivity 5.5
- LEF: biochemical pActivity 5.4
- SLC22A6 (solute carrier family 22 member 6): cellular pActivity 4.57
